# abnormal extraembryonic tissue morphology

Organism: Mus musculus
Source: Mouse Genome Informatics, Mammalian Phenotype annotations of single-gene genotypes
Further genes annotated only to more specific terms: 789

any structural anomaly of the membranes involved with embryonic protection and nutrition

Genes whose perturbation gives this phenotype (115):
- Plcb3 (phospholipase C, beta 3): Plcb3<tm1Sko>/Plcb3<tm1Sko> PMID:9883896
- Smad2 (SMAD family member 2): Smad2<tm1Cxd>/Smad2<tm1Cxd> PMID:9689088; Smad2<tm1Enl>/Smad2<tm1Enl> PMID:9655392; Smad2<tm1Kato>/Smad2<tm1Kato> PMID:12384562; 1 more
- Nsd1 (nuclear receptor-binding SET-domain protein 1): Nsd1<tm1.1Pcn>/Nsd1<tm1.1Pcn> PMID:12805229
- s2ga: s2ga/s2ga PMID:15755804
- Trim28 (tripartite motif-containing 28): Trim28<chatwo>/Trim28<chatwo> PMID:22110054
- Ppard (peroxisome proliferator activator receptor delta): Ppard<tm2Rev>/Ppard<tm2Rev>
- Hnrnpu (heterogeneous nuclear ribonucleoprotein U): Hnrnpu<Gt(U3Neo)1Rul>/Hnrnpu<Gt(U3Neo)1Rul> PMID:16022389
- Ctnnb1 (catenin beta 1): Ctnnb1<tm1Max>/Ctnnb1<tm1Max> PMID:8582267
- S100a8 (S100 calcium binding protein A8 (calgranulin A)): S100a8<tm1Hume>/S100a8<tm1Hume> PMID:10438963
- Itgav (integrin alpha V): Itgav<tm1Hyn>/Itgav<tm1Hyn> PMID:9827803
- Pdpk1 (3-phosphoinositide dependent protein kinase 1): Pdpk1<tm1Ejm>/Pdpk1<tm1Ejm> PMID:15116068
- Cited1 (Cbp/p300-interacting transactivator with Glu/Asp-rich carboxy-terminal domain 1): Cited1<tm1Dunw>/Y PMID:14673158; Cited1<tm1Dunw>/Cited1<tm1Dunw> PMID:14673158; Cited1<tm1Dunw>/Cited1<+> PMID:14673158
- Eif3e (eukaryotic translation initiation factor 3, subunit E): Eif3e<tm1Fshb>/Eif3e<tm1Fshb> PMID:30087825
- Numb (NUMB endocytic adaptor protein): Numb<tm1.1Zili>/Numb<tm1.1Zili> PMID:11412999
- Slc34a2 (solute carrier family 34 (sodium phosphate), member 2): Slc34a2<tm1Khan>/Slc34a2<tm1Khan> PMID:19233126
- Itga5 (integrin alpha 5 (fibronectin receptor alpha)): Itga5<tm1Hyn>/Itga5<tm1Hyn> PMID:7508365
- Dab2 (disabled 2, mitogen-responsive phosphoprotein): Dab2<tm1.1Cpr>/Dab2<tm1.1Cpr> PMID:11927540
- Gna13 (guanine nucleotide binding protein, alpha 13): Gna13<tm1Soff>/Gna13<tm1Soff> PMID:8999798
- Ezh2 (enhancer of zeste 2 polycomb repressive complex 2 subunit): Ezh2<tm1Jnw>/Ezh2<tm1Jnw> PMID:11390661
- Tlx2 (T cell leukemia, homeobox 2): Tlx2<tm1Ut>/Tlx2<tm1Ut> PMID:9550720
- Cripto (cripto, EGF-CFC family member): Cripto<tm1Eda>/Cripto<tm1Eda> PMID:9876177
- Ext2 (exostosin glycosyltransferase 2): Ext2<tm1Werb>/Ext2<tm1Werb> PMID:16236767
- Lama5 (laminin, alpha 5): Lama5<Gt1Jhm>/Lama5<Gt1Jhm> PMID:16365040
- Foxf1 (forkhead box F1): Foxf1<tm1Pca>/Foxf1<tm1Pca> PMID:11124112
- Cdh1 (cadherin 1): Cdh1<tm1Kem>/Cdh1<tm1Kem> PMID:8058792
- Hnf4a (hepatic nuclear factor 4, alpha): Hnf4a<tm1Dnl>/Hnf4a<tm1Dnl> PMID:7958910
- Pabir1 (PP2A A alpha (PPP2R1A) and B55A (PPP2R2A) interacting phosphatase regulator 1): Pabir1<em2Yhua>/Pabir1<+> PMID:36715298
- Brca2 (breast cancer 2, early onset): Brca2<tm1Arge>/Brca2<tm1Arge> PMID:9171368; Brca2<tm1Brd>/Brca2<tm1Brd> PMID:9126738
- Hsd17b12 (hydroxysteroid (17-beta) dehydrogenase 12): Hsd17b12<Gt(A030E06)Wrst>/Hsd17b12<Gt(A030E06)Wrst> PMID:20130115
- Cycs (cytochrome c, somatic): Cycs<tm1Wlm>/Cycs<tm1Wlm> PMID:10830166
- Ss18 (SS18, subunit of BAF chromatin remodeling complex): Ss18<tm1Adg>/Ss18<tm1Adg> PMID:16926188
- Vps26a (VPS26 retromer complex component A): Vps26a<Tg(HB58)Cos>/Vps26a<Tg(HB58)Cos> PMID:1879343
- Pnpla6 (patatin-like phospholipase domain containing 6): Pnpla6<tm1Mos>/Pnpla6<tm1Mos> PMID:14749382
- Tln1 (talin 1): Tln1<tm1Crit>/Tln1<tm1Crit> PMID:11084655; Tln1<tm3Crit>/Tln1<tm3Crit> PMID:11084655
- Smad5 (SMAD family member 5): Smad5<tm1.1Huy>/Smad5<tm1.1Huy> PMID:14502571
- Ovol2 (ovo like zinc finger 2): Ovol2<tm1Sito>/Ovol2<tm1Sito> PMID:17573777
- Incenp (inner centromere protein): Incenp<tm1Khac>/Incenp<tm1Khac> PMID:10369859
- Crebbp (CREB binding protein): Crebbp<Gt(U-San)112Imeg>/Crebbp<Gt(U-San)112Imeg> PMID:10216070; Crebbp<tm1Sis>/Crebbp<tm1Sis> PMID:10906457
- Fn1 (fibronectin 1): Fn1<tm1Hyn>/Fn1<tm1Hyn> PMID:8306876
- Axin1 (axin 1): Axin1<Fu-ki>/Axin1<Fu-ki> PMID:18113441
- Hsf1 (heat shock factor 1): Hsf1<tm1Ijb>/Hsf1<tm1Ijb> PMID:10545106
- Vcam1 (vascular cell adhesion molecule 1): Vcam1<tm1Roml>/Vcam1<tm1Roml> PMID:7539357
- Snx13 (sorting nexin 13): Snx13<tm1.1Frq>/Snx13<tm1.1Frq> PMID:17077144
- Zbtb17 (zinc finger and BTB domain containing 17): Zbtb17<tm1Elr>/Zbtb17<tm1Elr> PMID:14560010
- Ldb1 (LIM domain binding 1): Ldb1<tm1Lmgd>/Ldb1<tm1Lmgd> PMID:12490556
- Brca1 (breast cancer 1, early onset): Brca1<tm1Mak>/Brca1<tm1Mak> PMID:8674108
- Nbn (nibrin): Nbn<tm1Nus>/Nbn<tm1Nus> PMID:11231126
- Gab1 (growth factor receptor bound protein 2-associated protein 1): Gab1<tm1Ajw>/Gab1<tm1Ajw> PMID:12808090
- Tjp1 (tight junction protein 1): Tjp1<tm1Sats>/Tjp1<tm1Sats> PMID:18353970
- Esrrb (estrogen related receptor, beta): Esrrb<tm1Vgi>/Esrrb<tm1Vgi> PMID:9285590
- Ugcg (UDP-glucose ceramide glucosyltransferase): Ugcg<tm1Rlp>/Ugcg<tm1Rlp> PMID:10430909
- Dnajb6 (DnaJ heat shock protein family (Hsp40) member B6): Dnajb6<Gt(ROSABetageo)6AD1Jcc>/Dnajb6<Gt(ROSABetageo)6AD1Jcc> PMID:10021343
- Zfx (zinc finger protein X-linked): Zfx<tm1.2Reiz>/Y PMID:17448993; Zfx<tm1.2Reiz>/Zfx<tm1.2Reiz> PMID:17448993
- Ctnna1 (catenin alpha 1): Ctnna1<Gt(pGT1.8geo)4Pgr>/Ctnna1<Gt(pGT1.8geo)4Pgr> PMID:9023354
- Plpp3 (phospholipid phosphatase 3): Plpp3<tm1Stw>/Plpp3<tm1Stw> PMID:12925589
- Pknox1 (Pbx/knotted 1 homeobox): Pknox1<tm1Fbla>/Pknox1<tm1Fbla> PMID:20826531
- Fgfr1 (fibroblast growth factor receptor 1): Fgfr1<tm1Led>/Fgfr1<tm1Led> PMID:8001823; Fgfr1<tm1Jrt>/Fgfr1<tm1Jrt> PMID:8001822; Fgfr1<tm1.1Upir>/Fgfr1<tm1.1Upir> PMID:12194867
- Smad4 (SMAD family member 4): Smad4<tm1Cxd>/Smad4<tm1Cxd> PMID:9520423
- Zfp568 (zinc finger protein 568): Zfp568<chato>/Zfp568<chato> PMID:21094155
- Cops2 (COP9 signalosome subunit 2): Cops2<tm1Nwe>/Cops2<tm1Nwe> PMID:12972599
- Furin (furin, paired basic amino acid cleaving enzyme): Furin<tm1Ajmr>/Furin<tm1Ajmr> PMID:9811571
- Terf1 (telomeric repeat binding factor 1): Terf1<tm1Tdl>/Terf1<tm1Tdl> PMID:12944479
- Mtor (mechanistic target of rapamycin kinase): Mtor<tm1.1Koz>/Mtor<tm1.1Koz> PMID:15485918
- Hnf1b (HNF1 homeobox B): Hnf1b<tm1Sce>/Hnf1b<tm1Sce> PMID:10518496
- Gnpnat1 (glucosamine-phosphate N-acetyltransferase 1): Gnpnat1<tm1Mak>/Gnpnat1<tm1Mak> PMID:11013212
- Ext1 (exostosin glycosyltransferase 1): Ext1<tm1Dews>/Ext1<tm1Dews> PMID:10926768
- Rlim (ring finger protein, LIM domain interacting): Rlim<tm1.1Inba>/Rlim<tm1.2Inba> PMID:20962847
- Elof1 (ELF1 homolog, elongation factor 1): Elof1<tm1.1(KOMP)Vlcg>/Elof1<tm1.1(KOMP)Vlcg> PMID:31276560
- Dad1 (defender against cell death 1): Dad1<tm1Wnt>/Dad1<tm1Wnt> PMID:10720432
- Hand1 (heart and neural crest derivatives expressed 1): Hand1<tm1Jcc>/Hand1<tm1Jcc> PMID:9500551; Hand1<tm1Jcc>/Hand1<tm1Jcc> PMID:23911935
- Pelo (pelota mRNA surveillance and ribosome rescue factor): Pelo<tm1Imad>/Pelo<tm1Imad> PMID:12556505
- F3 (coagulation factor III, tissue factor): F3<tm1Dco>/F3<tm1Dco> PMID:8779717
- Nr6a1 (nuclear receptor subfamily 6, group A, member 1): Nr6a1<tm2Coo>/Nr6a1<tm2Coo> PMID:12381721; Nr6a1<tm1Coo>/Nr6a1<tm1Coo> PMID:11134352
- Lamb1 (laminin B1): Lamb1<GT(PST084)Byg>/Lamb1<GT(PST084)Byg> PMID:15102706
- Suz12 (SUZ12 polycomb repressive complex 2 subunit): Suz12<Gt(Betageo)1Khe>/Suz12<Gt(Betageo)1Khe> PMID:15385962; Suz12<tm1Hko>/Suz12<tm1Hko> PMID:16687444
- Tgfb1 (transforming growth factor, beta 1): Tgfb1<tm1N>/Tgfb1<tm1N> PMID:7600998; Tgfb1<tm1Jmu>/Tgfb1<tm1Jmu> PMID:17353357
- Nkx2-5 (NK2 homeobox 5): Nkx2-5<tm1Siz>/Nkx2-5<tm1Siz> PMID:10021345
- Nf2 (neurofibromin 2): Nf2<tm1Tyj>/Nf2<tm1Tyj> PMID:9171370
- Asb4 (ankyrin repeat and SOCS box-containing 4): Asb4<tm1.2Cpat>/Asb4<tm1.2Cpat> PMID:24586788
- Fxn (frataxin): Fxn<tm1Mkn>/Fxn<tm1Mkn> PMID:10767347
- Bptf (bromodomain PHD finger transcription factor): Bptf<Gt(A012C04)Wrst>/Bptf<Gt(A012C04)Wrst> PMID:18794365
- Procr (protein C receptor, endothelial): Procr<tm1Cte>/Procr<tm1Cte> PMID:12218060
- Chrd (chordin): Chrd<tm1Emdr>/Chrd<tm1Emdr> PMID:12810603
- Pmm2 (phosphomannomutase 2): Pmm2<tm1.1Cknr>/Pmm2<tm2.1Cknr> PMID:22157680
- Itgb8 (integrin beta 8): Itgb8<tm1Lfr>/Itgb8<tm1Lfr> PMID:12050137
- Nodal (nodal growth differentiation factor): Nodal<TgR(MPSVNeo)413.dRob>/Nodal<TgR(MPSVNeo)413.dRob> PMID:7924997; Nodal<tm1Rob>/Nodal<tm1Rob> PMID:8610012
- Med1 (mediator complex subunit 1): Med1<tm1Jkr>/Med1<tm1Jkr> PMID:10747854
- Pofut2 (protein O-fucosyltransferase 2): Pofut2<tm2.2Bch>/Pofut2<tm2.2Bch> PMID:27297885
- Smad1 (SMAD family member 1): Smad1<tm1Rob>/Smad1<tm1Rob> PMID:11566864; Smad1<tm1Sor>/Smad1<tm1Sor> PMID:15198985
- Gcm1 (glial cells missing homolog 1): Gcm1<tm1Weg>/Gcm1<tm1Weg> PMID:10713170
- Rock2 (Rho-associated coiled-coil containing protein kinase 2): Rock2<tm1Sna>/Rock2<tm1Sna> PMID:12832488
- Ets2 (Ets proto-oncogene 2, transcription factor): Ets2<tm1Rgo>/Ets2<tm1Rgo> PMID:9573048
- Hsp90b1 (heat shock protein 90, beta (Grp94), member 1): Hsp90b1<tm1Yarg>/Hsp90b1<tm1Yarg> PMID:17634284
- Fdxr (ferredoxin reductase): Fdxr<tm1Xch>/Fdxr<tm1Xch> PMID:28747430
- Epb41l5 (erythrocyte membrane protein band 4.1 like 5): Epb41l5<Gt(AE0088)Wtsi>/Epb41l5<Gt(AE0088)Wtsi> PMID:17507402
- Gpx4 (glutathione peroxidase 4): Gpx4<tm4Marc>/Gpx4<tm4Marc> PMID:25922076
- Wnt3 (WNT family member 3): Wnt3<tm1Brd>/Wnt3<tm1Brd> PMID:10431240
- Ppp3r1 (protein phosphatase 3, regulatory subunit B, alpha isoform (calcineurin B, type I)): Ppp3r1<tm2.1Grc>/Ppp3r1<tm2.1Grc> PMID:15030770
- Htt (huntingtin): Htt<tm1Szi>/Htt<tm1Szi> PMID:7550343; Htt<tm1Mem>/Htt<tm1Mem> PMID:7618107; Htt<tm1Hay>/Htt<tm1Hay> PMID:7774020
- Bld (blind): Bld/Bld PMID:448262
- Cul4b (cullin 4B): Cul4b<tm1.1Yxg>/Y PMID:22606329
- Commd1 (COMM domain containing 1): Commd1<tm1Bvds>/Commd1<tm1Bvds> PMID:17371845
- Ppp1r8 (protein phosphatase 1, regulatory subunit 8): Ppp1r8<tm1Ave>/Ppp1r8<tm1Ave> PMID:15199142
- G6pdx (glucose-6-phosphate dehydrogenase X-linked): G6pdx<tm1Luz>/Y PMID:12169625; G6pdx<tm1Luz>/G6pdx<+> PMID:12169625
- Pisd (phosphatidylserine decarboxylase): Pisd<Gt1(Betageo)Jev>/Pisd<Gt1(Betageo)Jev> PMID:16192276
- Trrap (transformation/transcription domain-associated protein): Trrap<tm1.1Zqw>/Trrap<tm1.1Zqw> PMID:11544477
- l11Jus5: l11Jus5/l11Jus5 PMID:12955145
- Hgs (HGF-regulated tyrosine kinase substrate): Hgs<tm1Sor>/Hgs<tm1Sor> PMID:10364163
- Ptk2 (PTK2 protein tyrosine kinase 2): Ptk2<tm1Imeg>/Ptk2<tm1Imeg> PMID:7478517
- Sos1 (SOS Ras/Rac guanine nucleotide exchange factor 1): Sos1<tm1Lowy>/Sos1<tm1Lowy> PMID:10675333
- Pagr1a (PAXIP1 associated glutamate rich protein 1A): Pagr1a<tm1Kaig>/Pagr1a<tm1Kaig> PMID:24633704
- Tfap2c (transcription factor AP-2, gamma): Tfap2c<tm1Will>/Tfap2c<tm1Will> PMID:12015300
- Rxra (retinoid X receptor alpha): Rxra<tm2Ipc>/Rxra<tm2Ipc> PMID:9356169
- Zic3 (zinc finger protein of the cerebellum 3): Zic3<tm1Bca>/Zic3<tm1Bca> PMID:16397896; Zic3<tm1Bca>/Y PMID:16397896
- Rab10 (RAB10, member RAS oncogene family): Rab10<tm1Tax>/Rab10<tm1Tax> PMID:25860786

Identifier: MP:0002086
Synonyms: abnormal extraembryonic tissues morphology; embryogenesis: extraembryonic tissue dysmorphology
Parent terms: is a embryo phenotype
Child terms with annotated genes: abnormal placenta morphology (524); abnormal visceral yolk sac morphology (232); abnormal umbilical cord morphology (50); abnormal allantois morphology (107); disorganized extraembryonic tissue (33); abnormal chorion morphology (71); abnormal vitelline vasculature morphology (229); abnormal amnion morphology (45); abnormal extraembryonic ectoderm morphology (26); abnormal proamniotic cavity morphology (23); abnormal amniotic cavity morphology (21); abnormal extraembryonic coelom morphology (18); abnormal visceral yolk sac cavity morphology (4); abnormal ectoplacental cavity morphology (13); abnormal parietal yolk sac morphology (175); abnormal extraembryonic endoderm morphology (1)
